microRNA set: TFRC
Species: Homo sapiens
Database: miEAA, NPInter precursor

microRNAs (5):
hsa-mir-107, hsa-mir-194-2, hsa-mir-210, hsa-mir-216b, hsa-mir-98
